# catecholamine uptake

Organism: Mus musculus
Source: Gene Ontology annotations
Aspect: biological process
Evidence codes: IEA electronic annotation; IMP mutant phenotype

The directed movement of catecholamine into a cell.

Genes annotated directly (2):
- Slc22a3 (solute carrier family 22 (organic cation transporter), member 3): acts upstream of or within, IMP (occurs in heart) PMID:11390648; IMP (occurs in placenta) PMID:11390648 | involved in, IEA
- Slc6a2 (solute carrier family 6 (neurotransmitter transporter, noradrenalin), member 2): involved in, IEA

Further genes annotated to more specific terms (10):
- Mapk15 (mitogen-activated protein kinase 15)
- Park7 (Parkinson disease (autosomal recessive, early onset) 7)
- Prkn (parkin RBR E3 ubiquitin protein ligase)
- Slc18a1 (solute carrier family 18 (vesicular monoamine), member 1)
- Slc18a2 (solute carrier family 18 (vesicular monoamine), member 2)
- Slc22a1 (solute carrier family 22 (organic cation transporter), member 1)
- Slc22a2 (solute carrier family 22 (organic cation transporter), member 2)
- Slc29a4 (solute carrier family 29 (nucleoside transporters), member 4)
- Slc6a3 (solute carrier family 6 (neurotransmitter transporter, dopamine), member 3)
- Smpd3 (sphingomyelin phosphodiesterase 3, neutral)

Identifier: GO:0090493
Parent terms: is a organic hydroxy compound transport; is a nitrogen compound transport
Child terms with annotated genes: norepinephrine uptake (8); dopamine uptake (12)
